# positive regulation of response to water deprivation

Organism: Arabidopsis thaliana
Source: Gene Ontology annotations
Aspect: biological process
Evidence codes: IEA electronic annotation; IMP mutant phenotype

Any process that activates or increases the frequency, rate or extent of response to water deprivation.

Genes annotated directly (21):
- AT1G55660 (FBD, F-box and Leucine Rich Repeat domains containing protein): acts upstream of or within, IMP PMID:33218620
- AT1G67360 (Rubber elongation factor protein (REF)): acts upstream of or within, IMP PMID:26903535
- AT2G47780 (Rubber elongation factor protein (REF)): acts upstream of or within, IMP PMID:26903535
- AT3G05500 (Rubber elongation factor protein (REF)): acts upstream of or within, IMP PMID:26903535
- AT3G13672 (TRAF-like superfamily protein): involved in, IMP PMID:24350984
- AT3G17410 (Protein kinase superfamily protein): involved in, IMP PMID:29970817
- AT3G53600 (C2H2-type zinc finger family protein): involved in, IMP PMID:28586434
- AT4G00990 (Transcription factor jumonji (jmjC) domain-containing protein): acts upstream of or within positive effect, IMP PMID:34197643
- AT4G20350 (oxidoreductase): involved in, IMP PMID:32933187
- AT5G58787 (RING/U-box superfamily protein): acts upstream of or within, IMP PMID:25913143
- AT5G63460 (SAP domain-containing protein): involved in, IMP PMID:31102784
- BDG1 (alpha/beta-Hydrolases superfamily protein): involved in, IMP PMID:21610183
- CBP60G (Cam-binding protein 60-like G): involved in, IMP PMID:22466450
- CLE25 (CLAVATA3/ESR-RELATED 25): acts upstream of or within, IMP PMID:29618812
- ETT (Transcriptional factor B3 family protein / auxin-responsive factor AUX/IAA-like protein): acts upstream of or within, IMP PMID:29944444
- FLP (Duplicated homeodomain-like superfamily protein): involved in, IMP PMID:21105921; IEA
- MAX2 (RNI-like superfamily protein): acts upstream of or within, IMP PMID:24198318
- MYB100 (myb domain protein 100): involved in, IEA
- MYB22 (myb domain protein 22): involved in, IEA
- MYB88 (myb domain protein 88): involved in, IMP PMID:21105921; IEA
- PYR1 (Polyketide cyclase/dehydrase and lipid transport superfamily protein): involved in, IMP PMID:29970817

Identifier: GO:1902584
Synonyms: positive regulation of response to dehydration; positive regulation of response to drought; positive regulation of response to thirst; up regulation of response to dehydration; up regulation of response to drought; up regulation of response to thirst
Parent terms: is a positive regulation of response to stimulus; is a regulation of response to water deprivation
Regulates: positively regulates response to water deprivation
